mitotic spindle assembly checkpoint MAD1-MAD2 complex
Xenopus tropicalis, Gene Ontology annotations

A protein complex involved in the assembly of the mitotic checkpoint complex that in turn inhibits the anaphase promoting complex/cyclosome (APC/C). The MAD1 dimer recruits the open form of MAD2 (O-MAD2) turning it into the closed form (C-MAD2) upon binding. C-MAD2 inhibits CDC20, a member of the APC/C, upon release from the MAD1-MAD2 complex.

Identifier: GO:1990728
Synonyms: MAD1-MAD2 complex
Parent terms: is a protein-containing complex; part of cytoplasm
Aspect: cellular component
Evidence codes: IEA electronic annotation

Genes annotated directly (2):
- mad1l1 (mitotic arrest deficient 1 like 1): part of, IEA
- mad2l1 (mitotic arrest deficient 2 like 1): part of, IEA
